Organism: Homo sapiens
Source: miEAA, GO Annotations indirect mature

microRNAs (15):
hsa-miR-339-5p, hsa-miR-6845-3p, hsa-miR-5587-3p, hsa-miR-9-5p, hsa-miR-6090, hsa-miR-424-5p, hsa-miR-155-5p, hsa-miR-3657, hsa-miR-7113-3p, hsa-miR-1247-3p, hsa-miR-4669, hsa-miR-569, hsa-miR-6749-3p, hsa-miR-34a-5p, hsa-miR-296-3p

microRNA set: pericyte cell differentiation (GO:1904238)
